# specific granule lumen

Organism: Homo sapiens
Source: Harmonizome dataset GO Cellular Component Annotations 2025
Set type: cellular component
Association: gene-cellular component associations from curated gene annotations
Measurement: association by literature curation

Genes (62):
ACAA1, AIFM2, AOC1, ARMC8, B2M, BPI, CANT1, CEP290, CFP, CHAMP1, CHI3L1, CHIT1, CNN2, CRACR2A, CRISP3, CTSD, CTSZ, CXCL1, CYFIP1, DEFA4, DLC1, DNASE1L1, DOCK2, EGFL7, ELANE,
ERP44, FOLR3, FRK, GGH, GHDC, GSDMD, HPSE, ILF2, JUP, KPNB1, LCN2, LRG1, LRRC7, LTF, LYZ, MMP8, NFKB1, NIT2, OLFM4, ORM1, ORM2, OSCAR, PDXK, PGLYRP1, PTPN6,
PTX3, QPCT, QSOX1, RAB27A, RETN, SLPI, SPTAN1, TCN1, TIMP2, TINAGL1, TOLLIP, VCL

Link: http://amigo.geneontology.org/amigo/term/GO:0035580
